Organism: Homo sapiens
Source: Enrichr library Azimuth 2023
Set type: marker genes of a cell type
Resource: https://azimuth.hubmapconsortium.org/

Genes (9):
APOC1, CAPG, CHIT1, CSTB, LILRB4, PDXK, PLA2G2D, PLA2G7, SLAMF8

Gene list: Lung v1-L2-TREM2+ Dendritic
